Organism: Homo sapiens
Source: Harmonizome dataset Reactome Pathways 2014
Set type: pathway

Genes (70):
UBB, CDT1, PSMA7, PSMB9, UBC, PSMB4, PSMB8, PSMC5, PSMB10, PSME1, PSMA4, PSME3, ORC6, CCNA2, CCNA1, PSMC2, PSMD11, ORC1, MCM2, PSMD6, PSMA1, PSMA5, PSMD4, RPS27A, PSME4,
PSMA8, MCM5, ORC2, ORC5, RB1, PSMC1, CDK2, PSMB5, PSMD9, PSMC6, MCM3, MCM4, PSMB2, PSMB1, PSMA3, PSMD3, PSMB6, PSMD14, PSMD2, UBA52, PSME2, PSMB3, MCM8, CDKN1B, PSMF1,
ORC3, PSMD8, PSMA2, PSMD10, PSMD7, PSMB11, PSMA6, PSMC3, PSMD1, ORC4, PSMD13, MCM7, FZR1, PSMC4, PSMD12, MCM6, CDKN1A, PSMD5, PSMB7, CDC6

Gene list: Switching of origins to a post-replicative state
Link: http://www.reactome.org/PathwayBrowser/#/R-HSA-69052
